Disease: coronary aneurysm
Species: Rattus norvegicus
Database: Rat Genome Database disease ontology annotations
Description: Abnormal balloon- or sac-like dilatation in the wall of CORONARY VESSELS. Most coronary aneurysms are due to CORONARY ATHEROSCLEROSIS, and the rest are due to inflammatory diseases, such as KAWASAKI DISEASE.
Identifier: DOID:3362
Synonyms: Aneurysmal lesion of coronary artery; aneurysm of coronary vessels; arteriovenous aneurysm of coronary vessels; Coronary Aneurysms
Parent terms: is a Coronary Disease; is a heart aneurysm
Evidence codes: ISO sequence orthology

Genes annotated directly (7):
- Mill1 (MHC I like leukocyte 1): ISO from CTD PMID:10899738
- Mmp12 (matrix metallopeptidase 12): susceptibility, ISO PMID:12103254
- Gja1 (gap junction protein, alpha 1): ISO from CTD PMID:15548583
- Jag1 (jagged canonical Notch ligand 1): ISO from ClinVar PMID:25741868
- Adipoq (adiponectin, C1Q and collagen domain containing): ISO PMID:22683371
- Ptpn11 (protein tyrosine phosphatase, non-receptor type 11): ISO from ClinVar PMID:11704759
- Itpkc (inositol-trisphosphate 3-kinase C): ISO from CTD PMID:18084290
